Gene set: TIGHT JUNCTION
Organism: Homo sapiens
Source: Enrichr library COMPARTMENTS Curated 2025
Set type: proteins located in a subcellular compartment
Resource: https://compartments.jensenlab.org/Search

Genes (102):
- RAP2B (RAP2B, member of RAS oncogene family)
- CLMP (CXADR like cell adhesion molecule)
- DSG3 (desmoglein 3)
- YBX3 (Y-box binding protein 3)
- FRMD4B (FERM domain containing 4B)
- MPP7 (MAGUK p55 scaffold protein 7)
- DLG1 (discs large MAGUK scaffold protein 1)
- CLDN6 (claudin 6)
- STRN (striatin)
- FRMPD2 (FERM and PDZ domain containing 2)
- CYTH3 (cytohesin 3)
- CGN (cingulin)
- POPDC1 (popeye domain cAMP effector 1)
- CYTH1 (cytohesin 1)
- TGFBR1 (transforming growth factor beta receptor 1)
- CLDN19 (claudin 19)
- PLXDC1 (plexin domain containing 1)
- CLDN14 (claudin 14)
- RAP2C (RAP2C, member of RAS oncogene family)
- PRKCI (protein kinase C iota)
- EPPK1 (epiplakin 1)
- POF1B (POF1B actin binding protein)
- USP53 (ubiquitin specific peptidase 53)
- LNX1 (ligand of numb-protein X 1)
- EPHA2 (EPH receptor A2)
- CLDN20 (claudin 20)
- POTEF (POTE ankyrin domain family member F)
- CDH5 (cadherin 5)
- LUZP1 (leucine zipper protein 1)
- RIGI (RNA sensor RIG-I)
- AOC1 (amine oxidase copper containing 1)
- SH3BP1 (SH3 domain binding protein 1)
- ASH1L (ASH1 like histone lysine methyltransferase)
- AMOTL2 (angiomotin like 2)
- CLDN18 (claudin 18)
- MAP3K1 (mitogen-activated protein kinase kinase kinase 1)
- SHROOM2 (shroom family member 2)
- OCEL1 (occludin/ELL domain containing 1)
- EPCAM (epithelial cell adhesion molecule)
- CLDN15 (claudin 15)
- JAML (junction adhesion molecule like)
- ECT2 (epithelial cell transforming 2)
- AMOTL1 (angiomotin like 1)
- MICALL2 (MICAL like 2)
- CLDN16 (claudin 16)
- LSR (lipolysis stimulated lipoprotein receptor)
- MARVELD3 (MARVEL domain containing 3)
- CLDN10 (claudin 10)
- OCLN (occludin)
- IGSF5 (immunoglobulin superfamily member 5)
- AFDN (afadin, adherens junction formation factor)
- ARHGAP17 (Rho GTPase activating protein 17)
- MARVELD2 (MARVEL domain containing 2)
- JAM3 (junctional adhesion molecule 3)
- SIPA1L3 (signal induced proliferation associated 1 like 3)
- SYMPK (symplekin scaffold protein)
- CLDN24 (claudin 24)
- PATJ (PATJ crumbs cell polarity complex component)
- CLDN1 (claudin 1)
- PARD3 (par-3 family cell polarity regulator)
- CLDN23 (claudin 23)
- PARD6A (par-6 family cell polarity regulator alpha)
- WNK4 (WNK lysine deficient protein kinase 4)
- ILDR1 (immunoglobulin like domain containing receptor 1)
- CLDN25 (claudin 25)
- PARD3B (par-3 family cell polarity regulator beta)
- NHS (NHS actin remodeling regulator)
- CGNL1 (cingulin like 1)
- UBN1 (ubinuclein 1)
- TBCD (tubulin folding cofactor D)
- F11R (F11 receptor)
- CLDN7 (claudin 7)
- CLDN22 (claudin 22)
- FRMD4A (FERM domain containing 4A)
- PRKCZ (protein kinase C zeta)
- CXADR (CXADR cell adhesion molecule)
- CLDN4 (claudin 4)
- JAM2 (junctional adhesion molecule 2)
- ILDR2 (immunoglobulin like domain containing receptor 2)
- CLDN11 (claudin 11)
- PARD6G (par-6 family cell polarity regulator gamma)
- RAB13 (RAB13, member RAS oncogene family)
- PROC (protein C, inactivator of coagulation factors Va and VIIIa)
- CLDN9 (claudin 9)
- PARD6B (par-6 family cell polarity regulator beta)
- MAGI2 (membrane associated guanylate kinase, WW and PDZ domain containing 2)
- CLDN3 (claudin 3)
- CLDN12 (claudin 12)
- TJP1 (tight junction protein 1)
- CLDN8 (claudin 8)
- GJA1 (gap junction protein alpha 1)
- MTDH (metadherin)
- CLDN5 (claudin 5)
- TJP3 (tight junction protein 3)
- AMOT (angiomotin)
- CLDN2 (claudin 2)
- TJP2 (tight junction protein 2)
- NPHP1 (nephrocystin 1)
- CLDN17 (claudin 17)
- CLDN34 (claudin 34)
- RAPGEF2 (Rap guanine nucleotide exchange factor 2)
- WNK3 (WNK lysine deficient protein kinase 3)
